Organism: Caenorhabditis elegans
Source: Gene Ontology annotations
Aspect: molecular function
Evidence codes: IBA biological aspect of ancestor; IDA direct assay; IEA electronic annotation; IMP mutant phenotype

Genes annotated directly (36):
- atf-7 (Transcription factor atf-7): enables, IMP (happens during defense response to Gram-negative bacterium) PMID:30789901
- blmp-1 (B lymphocyte-induced maturation protein 1 homolog): enables, IDA (has input bed-3) PMID:26234645; IDA (has input ced-9) PMID:34541605; IBA
- cebp-1 (CCAAT/enhancer-binding protein homolog 1): enables, IMP (has input svh-2; part of positive regulation of axon extension involved in regeneration) PMID:26484536; IMP (has input sek-1) PMID:27927209; IBA
- ceh-10 (Homeobox protein ceh-10): enables, IDA (has input ceh-10) PMID:15177025
- ceh-20 (Homeobox protein ceh-20): enables, IDA (has input egl-1) PMID:16421192; IBA
- ceh-28 (Homeobox protein ceh-28): enables, IMP PMID:25474681; IBA
- ceh-60 (Homeobox protein ceh-60): enables, IMP PMID:30956009; IMP PMID:31675356; IBA
- daf-16 (Forkhead box protein O): enables, IDA PMID:11124266; IDA (has input pie-1) PMID:19506556; IDA (has input vit-2) PMID:26963674; IBA
- egl-38 (Paired box protein 5 homolog): enables, IDA (has input ced-9) PMID:17021039; IDA (has input nlp-2; occurs in uv1) PMID:31398431; IBA
- egl-44 (TEA domain-containing protein;Transcription enhancer factor-like protein egl-44): enables, IMP (has input mec-4; has input mec-7; has input mec-17; has input mec-18) PMID:30291162; IBA
- elt-2 (Transcription factor elt-2): enables, IDA (has input vit-2) PMID:26963674; IBA
- ets-4 (Transcription factor ets-4): enables, IMP (has input svh-2; part of positive regulation of axon extension involved in regeneration) PMID:26484536
- fkh-9 (Forkhead transcription factor fkh-9): enables, IDA (has input vit-2) PMID:26963674; IBA
- hlh-2 (Helix-loop-helix protein hlh-2): enables, IMP (occurs in ADL; part of response to food; has input srh-234) PMID:27487365
- hlh-3 (Helix-loop-helix protein 3): enables, IMP (occurs in ADL; part of response to food; has input srh-234) PMID:27487365
- hlh-4 (Helix-loop-helix protein 4): enables, IMP (occurs in ADL; part of response to food; has input srh-234) PMID:27487365
- klf-1 (Kruppel-like factor 1): enables, IMP PMID:31346165; IBA
- lag-1 (Suppressor of hairless protein homolog): enables, IDA PMID:23615264; IMP PMID:32839181; IEA; IBA
- let-607 (CREB-H transcription factor homolog let-607): enables, IMP PMID:27510972; IBA
- lin-29 (C2H2-type domain-containing protein;Zinc finger transcription factor lin-29): enables, IMP (has input col-38; has input col-49; has input col-71) PMID:29604168; IBA
- mab-3 (Protein male abnormal 3): enables, IDA (has input vit-2) PMID:9927589; IBA
- mab-5 (Homeobox protein mab-5): enables, IDA (has input egl-1) PMID:16421192; IBA
- mef-2 (MEF2 transcription factor homolog): enables, IMP (occurs in ADL; part of response to starvation; has input srh-234) PMID:27487365; IBA
- nhr-10 (Nuclear hormone receptor family member nhr-10): enables, IMP PMID:30625328; IEA; IBA
- nhr-23 (Nuclear hormone receptor family member nhr-23): enables, IDA (has input let-7) PMID:35968765; IBA
- nhr-68 (NR LBD domain-containing protein;Nuclear hormone receptor family member nhr-68): enables, IMP PMID:30625328; IEA; IBA
- pax-2 (Paired box protein 2 homolog): enables, IDA (has input ced-9) PMID:17021039; IBA
- peb-1 (FLYWCH-type zinc finger-containing protein peb-1): enables, IDA PMID:12095247
- pha-4 (Defective pharyngeal development protein 4): enables, IDA PMID:12095247; IBA
- pop-1 (Protein pop-1): enables, IDA (occurs in seam cell; has input egl-18) PMID:23633508; IBA
- rnt-1 (Runt-related transcription factor rnt-1): enables, IMP (has input vhp-1; happens during response to oxidative stress) PMID:22308034; IBA
- skn-1 (BZIP domain-containing protein;Protein skinhead-1): enables, IDA (has input gst-4) PMID:28600327; IEA; IBA
- tra-1 (Sex-determining transformer protein 1): enables, IDA PMID:10458607; IDA PMID:11003845; IBA
- ttx-3 (LIM/homeobox protein ttx-3): enables, IDA (has input ceh-10) PMID:15177025
- unc-62 (Homeobox protein unc-62): enables, IMP PMID:30956009; IMP PMID:31675356; IBA
- ztf-2 (Zinc finger protein ztf-2): enables, IMP (has input fat-5) PMID:16777607

Genes annotated directly: enables, IBA (212):
aha-1, atf-6, atf-8, bcl-11, C09F5.3, C27A2.7, C34B4.2, ccct-1, cebp-2, ceh-100, ceh-16, ceh-18, ceh-2, ceh-21, ceh-22, ceh-23, ceh-24, ceh-27, ceh-32, ceh-33, ceh-34, ceh-36, ceh-37, ceh-38, ceh-39,
ceh-40, ceh-41, ceh-43, ceh-48, ceh-49, ceh-5, ceh-51, ceh-57, ceh-58, ceh-6, ceh-7, ceh-74, ceh-87, ceh-88, ceh-9, ceh-93, ceh-99, ces-2, che-1, cog-1, crh-1, dac-1, daf-12, daf-14, daf-19,
daf-3, daf-5, daf-8, dmd-10, dmd-4, dmd-5, dmd-6, dmd-7, dmd-8, dmd-9, dve-1, egl-13, egl-18, egl-43, egl-46, egl-5, egrh-1, egrh-2, egrh-3, ehn-3, elt-1, elt-3, elt-6, elt-7, end-1,
end-3, eor-1, eyg-1, F26A10.2, F58G1.2, fax-1, fezf-1, fkh-10, fkh-2, fkh-3, fkh-4, fkh-6, fkh-7, fkh-8, fos-1, gmeb-1, gmeb-2, gmeb-3, grh-1, hinf-1, hlh-1, hlh-11, hlh-15, hlh-25, hlh-26,
hlh-27, hlh-28, hlh-29, hlh-30, hsf-1, irx-1, jmjd-3.1, jmjd-3.2, jmjd-3.3, jun-1, K11D2.4, klf-2, klf-3, klu-1, klu-2, let-381, lin-22, lin-31, lin-39, lin-48, lsl-1, lst-5, maf-1, mdl-1, med-1,
med-2, mml-1, mnm-2, mxl-2, nfi-1, nhr-111, nhr-137, nhr-2, nhr-229, nhr-236, nhr-239, nhr-25, nhr-36, nhr-38, nhr-41, nhr-48, nhr-6, nhr-67, nhr-8, nhr-85, nhr-91, nhr-93, npax-2, npax-3, pag-3,
pat-9, pax-1, pax-3, pes-1, pha-2, php-3, pqm-1, pros-1, R10E4.11, ref-1, ref-2, sbp-1, sdz-12, sem-2, sex-1, sma-2, sma-3, sma-4, sma-9, sox-2, sox-3, sox-4, spe-44, sptf-2, sptf-3,
sta-1, sta-2, T12G3.2, tab-1, tbx-36, tbx-41, tra-4, ttx-1, unc-120, unc-130, unc-3, unc-30, unc-39, unc-55, unc-86, utx-1, vab-3, vab-7, Y37E11B.1, zag-1, zfh-2, zfp-2, zgpa-1, zip-11, zip-2,
zip-4, zip-5, zip-6, zip-8, ZK546.5, ztf-14, ztf-16, ztf-17, ztf-23, ztf-27, ztf-3, ztf-6

Genes annotated directly: enables, IEA (115):
dpr-1, hizr-1, nhr-102, nhr-103, nhr-104, nhr-106, nhr-109, nhr-113, nhr-115, nhr-119, nhr-12, nhr-121, nhr-122, nhr-123, nhr-124, nhr-126, nhr-127, nhr-128, nhr-130, nhr-132, nhr-134, nhr-138, nhr-142, nhr-143, nhr-145,
nhr-15, nhr-155, nhr-157, nhr-16, nhr-165, nhr-166, nhr-170, nhr-171, nhr-175, nhr-177, nhr-178, nhr-181, nhr-182, nhr-183, nhr-184, nhr-185, nhr-187, nhr-188, nhr-189, nhr-19, nhr-190, nhr-192, nhr-195, nhr-197, nhr-20,
nhr-201, nhr-202, nhr-203, nhr-205, nhr-21, nhr-212, nhr-213, nhr-216, nhr-218, nhr-219, nhr-22, nhr-222, nhr-226, nhr-228, nhr-231, nhr-232, nhr-234, nhr-241, nhr-242, nhr-243, nhr-247, nhr-248, nhr-26, nhr-260, nhr-262,
nhr-265, nhr-268, nhr-269, nhr-270, nhr-273, nhr-274, nhr-28, nhr-291, nhr-30, nhr-31, nhr-32, nhr-34, nhr-37, nhr-4, nhr-44, nhr-45, nhr-46, nhr-5, nhr-51, nhr-54, nhr-55, nhr-56, nhr-57, nhr-61, nhr-62,
nhr-66, nhr-70, nhr-71, nhr-78, nhr-79, nhr-80, nhr-84, nhr-86, nhr-88, nhr-92, nhr-96, nhr-97, nhr-98, nhr-99, odr-7

Genes annotated directly: enables, IEA; IBA (61):
- efl-1 (E2F/DP family winged-helix DNA-binding domain-containing protein)
- efl-2 (Transcription factor efl-2)
- efl-3 (Transcription factor efl-3)
- mab-9 (T-box protein 12)
- mls-1 (T-box transcription factor mls-1)
- nhr-1 (Nuclear hormone receptor family member nhr-1;Nuclear receptor domain-containing protein)
- nhr-100 (Nuclear hormone receptor family member nhr-100)
- nhr-101 (Nuclear Hormone Receptor family)
- nhr-114 (Nuclear hormone receptor 114)
- nhr-116 (Nuclear receptor)
- nhr-118 (Nuclear receptor domain-containing protein)
- nhr-120 (Nuclear Hormone Receptor family)
- nhr-129 (Nuclear Hormone Receptor family)
- nhr-136 (Nuclear hormone receptor family member nhr-136;Nuclear receptor domain-containing protein)
- nhr-14 (Nuclear hormone receptor family member nhr-14)
- nhr-141 (Nuclear Hormone Receptor family)
- nhr-147 (Nuclear Hormone Receptor family)
- nhr-148 (Nuclear Hormone Receptor family)
- nhr-149 (NR LBD domain-containing protein;Nuclear Hormone Receptor family)
- nhr-152 (Nuclear Hormone Receptor family)
- nhr-153 (Nuclear hormone receptor family member nhr-153)
- nhr-154 (Nuclear hormone receptor family member nhr-154)
- nhr-168 (Nuclear Hormone Receptor family)
- nhr-17 (Nuclear Hormone Receptor family)
- nhr-173 (Nuclear receptor)
- nhr-204 (Nuclear Hormone Receptor family)
- nhr-206 (Nuclear receptor)
- nhr-207 (Nuclear receptor)
- nhr-208 (Nuclear Hormone Receptor family)
- nhr-209 (Nuclear hormone receptor family member nhr-209)
- nhr-221 (Nuclear Hormone Receptor family)
- nhr-258 (Nuclear Hormone Receptor family)
- nhr-3 (Nuclear hormone receptor family member nhr-3)
- nhr-35 (Nuclear hormone receptor family member nhr-35)
- nhr-40 (Nuclear hormone receptor family member nhr-40)
- nhr-47 (Nuclear hormone receptor family member nhr-47)
- nhr-49 (NR LBD domain-containing protein;Nuclear hormone receptor family member nhr-49)
- nhr-60 (Nuclear hormone receptor family member nhr-60)
- nhr-64 (Nuclear hormone receptor family member nhr-64)
- nhr-69 (Nuclear hormone receptor family member nhr-69)
- nhr-7 (Nuclear hormone receptor family member nhr-7)
- nhr-76 (Nuclear hormone receptor family member nhr-76)
- sea-1 (T-box transcription factor 18)
- sknr-1 (BZIP domain-containing protein)
- tbx-11 (Putative T-box protein 11)
- tbx-2 (T-box protein 2)
- tbx-30 (Putative T-box protein 30/42)
- tbx-31 (Putative T-box protein 31)
- tbx-32 (Putative T-box protein 32)
- tbx-33 (Putative T-box protein 33)
- tbx-34 (Putative T-box protein 34)
- tbx-35 (T-box transcription factor tbx-35)
- tbx-37 (T-box protein 37)
- tbx-38 (T-box protein 38)
- tbx-39 (Putative T-box protein 39)
- tbx-40 (Putative T-box protein 40)
- tbx-42 (Putative T-box protein 30/42)
- tbx-43 (T-box domain-containing protein)
- tbx-7 (Putative T-box protein 7)
- tbx-8 (T-box transcription factor tbx-8)
- tbx-9 (T-box transcription factor tbx-9)

Genes annotated directly: contributes to, IBA (7):
- snpc-3.1 (snRNA-activating protein complex subunit 3)
- snpc-3.4 (snRNA-activating protein complex subunit 3)
- snpc-3.2 (snRNA-activating protein complex subunit 3)
- nfyc-1 (Nuclear transcription factor Y subunit nfyc-1)
- cec-10 (Chromo domain-containing protein)
- nfyb-1 (Nuclear transcription factor Y subunit nfyb-1)
- snpc-4 (snRNA-activating protein complex subunit 4 homolog)

Further genes annotated to more specific terms (8):
cnd-1 crh-2 hlh-16 hlh-17 hlh-31 hlh-32 lin-32 ngn-1

GO term: RNA polymerase II cis-regulatory region sequence-specific DNA binding
Binding to a specific upstream regulatory DNA sequence (transcription factor recognition sequence or binding site) located in cis relative to the transcription start site (i.e., on the same strand of DNA) of a gene transcribed by RNA polymerase II.
Identifier: GO:0000978
Parent terms: is a RNA polymerase II transcription regulatory region sequence-specific DNA binding; is a cis-regulatory region sequence-specific DNA binding
Child terms with annotated genes: cAMP response element binding (2); E-box binding (10)
